Organism: Bos taurus
Source: Gene Ontology annotations
Aspect: biological process
Evidence codes: IEA electronic annotation

Genes annotated directly (3):
- BMP4 (bone morphogenetic protein 4): involved in, IEA
- SEMA3C (semaphorin 3C): involved in, IEA
- BMP7 (bone morphogenetic protein 7): involved in, IEA

GO term: positive regulation of cardiac neural crest cell migration involved in outflow tract morphogenesis
Any process that activates or increases the frequency, rate or extent of cardiac neural crest cell migration involved in outflow tract morphogenesis.
Identifier: GO:1905312
Synonyms: up regulation of cardiac neural crest cell migration involved in outflow tract morphogenesis; up-regulation of cardiac neural crest cell migration involved in outflow tract morphogenesis; upregulation of cardiac neural crest cell migration involved in outflow tract morphogenesis
Parent terms: is a positive regulation of cell migration; is a regulation of cardiac neural crest cell migration involved in outflow tract morphogenesis
Regulates: positively regulates cardiac neural crest cell migration involved in outflow tract morphogenesis
